Organism: Homo sapiens
Source: miEAA, miRPathDB Reactome mature

microRNAs (41):
hsa-miR-144-5p, hsa-miR-365a-3p, hsa-miR-29b-3p, hsa-miR-29a-3p, hsa-miR-6744-5p, hsa-miR-4632-3p, hsa-miR-1178-3p, hsa-miR-1268a, hsa-miR-15b-5p, hsa-miR-488-3p, hsa-miR-1255b-5p, hsa-miR-543, hsa-miR-181a-5p, hsa-miR-124-3p, hsa-let-7c-5p, hsa-miR-1268b, hsa-miR-651-3p, hsa-miR-139-5p, hsa-miR-218-1-3p, hsa-miR-433-3p, hsa-miR-1255a, hsa-miR-4260, hsa-miR-4643, hsa-miR-448, hsa-miR-206,
hsa-miR-6716-5p, hsa-miR-585-3p, hsa-miR-622, hsa-miR-126-3p, hsa-miR-376a-2-5p, hsa-miR-199a-3p, hsa-miR-200a-3p, hsa-miR-6730-5p, hsa-miR-6510-5p, hsa-miR-183-3p, hsa-miR-4720-3p, hsa-miR-877-5p, hsa-miR-143-3p, hsa-miR-541-5p, hsa-miR-922, hsa-miR-23b-3p

microRNA set: Signaling by MET
